Organism: Schizosaccharomyces pombe
Source: Gene Ontology annotations
Aspect: molecular function
Evidence codes: IBA biological aspect of ancestor; IDA direct assay

Genes annotated directly (3):
- fml1 (ATP-dependent 3' to 5' DNA helicase): enables, IDA PMID:18851838; IDA PMID:22723423; IBA
- fml2 (ATP-dependent 3'-5'-directionality DNA helicase fml2): enables, IBA
- rqh1 (RecQ type DNA helicase Rqh1): enables, IBA

GO term: four-way junction helicase activity
Unwinding a DNA helix of DNA containing four-way junctions, including Holliday junctions, driven by ATP hydrolysis.
Identifier: GO:0009378
Synonyms: ATP-dependent four-way junction DNA helicase activity; ATP-dependent four-way junction helicase activity
Parent terms: is a DNA helicase activity
